PMC2768459-6605275x6.xls-Hoja1-Supplementary Table S3 The 94 Genes Differentially Expressed In The ESR1-negative Tumors Using Bonferroni Correction ESR1
Homo sapiens, Enrichr library Rummagene transcription factors

Study: PMC2768459
Set type: gene sets mined from supplementary tables of open-access papers
Resource: https://rummagene.com/

Genes (100):
- KIF2A (kinesin family member 2A)
- SLC2A14 (solute carrier family 2 member 14)
- CYP51A1 (cytochrome P450 family 51 subfamily A member 1)
- BTAF1 (B-TFIID TATA-box binding protein associated factor 1)
- TWF2 (twinfilin actin binding protein 2)
- RREB1 (ras responsive element binding protein 1)
- TXNIP (thioredoxin interacting protein)
- POSTN (periostin)
- CPSF2 (cleavage and polyadenylation specific factor 2)
- FCGR3A (Fc gamma receptor IIIa)
- SLC15A3 (solute carrier family 15 member 3)
- TNFRSF10D (TNF receptor superfamily member 10d)
- COX15 (cytochrome c oxidase assembly factor COX15)
- IRF9 (interferon regulatory factor 9)
- PABIR2 (PABIR family member 2)
- SMG7 (SMG7 nonsense mediated mRNA decay factor)
- EEF1E1 (eukaryotic translation elongation factor 1 epsilon 1)
- MAP2K1 (mitogen-activated protein kinase kinase 1)
- GCA (grancalcin)
- CCL3L1 (C-C motif chemokine ligand 3 like 1)
- ALDH1A2 (aldehyde dehydrogenase 1 family member A2)
- TKFC (triokinase and FMN cyclase)
- POU5F1 (POU class 5 homeobox 1)
- ENO3 (enolase 3)
- PLEK (pleckstrin)
- AGT (angiotensinogen)
- DCT (dopachrome tautomerase)
- MAPKAPK2 (MAPK activated protein kinase 2)
- ABCC4 (ATP binding cassette subfamily C member 4 (PEL blood group))
- IMPDH2 (inosine monophosphate dehydrogenase 2)
- ETFA (electron transfer flavoprotein subunit alpha)
- HLA-DRB1 (major histocompatibility complex, class II, DR beta 1)
- TSPYL5 (TSPY like 5)
- IPO8 (importin 8)
- BCAT1 (branched chain amino acid transaminase 1)
- RPS19 (ribosomal protein S19)
- ADA (adenosine deaminase)
- HLA-DRB5 (major histocompatibility complex, class II, DR beta 5)
- APOH (apolipoprotein H)
- CXCL9 (C-X-C motif chemokine ligand 9)
- CD74 (CD74 molecule)
- KDR (kinase insert domain receptor)
- FST (follistatin)
- MARCKSL1 (MARCKS like 1)
- SLC2A3 (solute carrier family 2 member 3)
- SPATA9 (spermatogenesis associated 9)
- PGD (phosphogluconate dehydrogenase)
- FGG (fibrinogen gamma chain)
- NOTCH4 (notch receptor 4)
- ITGB7 (integrin subunit beta 7)
- NT5E (5'-nucleotidase ecto)
- PLCXD1 (phosphatidylinositol specific phospholipase C X domain containing 1)
- FBLN1 (fibulin 1)
- GLUD1 (glutamate dehydrogenase 1)
- CHD1 (chromodomain helicase DNA binding protein 1)
- CCL3L3 (C-C motif chemokine ligand 3 like 3)
- CCL3 (C-C motif chemokine ligand 3)
- POLR1D (RNA polymerase I and III subunit D)
- POU5F1B (POU class 5 homeobox 1B)
- ETV4 (ETS variant transcription factor 4)
- MITF (melanocyte inducing transcription factor)
- RHAG (Rh associated glycoprotein)
- SHC3 (SHC adaptor protein 3)
- C1S (complement C1s)
- POLR2C (RNA polymerase II subunit C)
- MET (MET proto-oncogene, receptor tyrosine kinase)
- SLC25A1 (solute carrier family 25 member 1)
- FCGR3B (Fc gamma receptor IIIb)
- THBD (thrombomodulin)
- HLA-DRB3 (major histocompatibility complex, class II, DR beta 3)
- BNIP3L (BCL2 interacting protein 3 like)
- LAMA1 (laminin subunit alpha 1)
- HLA-DRB4 (major histocompatibility complex, class II, DR beta 4)
- RAB3B (RAB3B, member RAS oncogene family)
- OGDH (oxoglutarate dehydrogenase)
- SPARCL1 (SPARC like 1)
- ABCC2 (ATP binding cassette subfamily C member 2)
- PCDH17 (protocadherin 17)
- GLUD2 (glutamate dehydrogenase 2)
- STAT5B (signal transducer and activator of transcription 5B)
- PPP2R3C (protein phosphatase 2 regulatory subunit B''gamma)
- MLANA (melan-A)
- TNFRSF10B (TNF receptor superfamily member 10b)
- NSF (N-ethylmaleimide sensitive factor, vesicle fusing ATPase)
- RAB27A (RAB27A, member RAS oncogene family)
- ASGR2 (asialoglycoprotein receptor 2)
- CD55 (CD55 molecule (Cromer blood group))
- ITIH3 (inter-alpha-trypsin inhibitor heavy chain 3)
- MAFB (MAF bZIP transcription factor B)
- STXBP1 (syntaxin binding protein 1)
- TNFRSF10C (TNF receptor superfamily member 10c)
- PMEL (premelanosome protein)
- HLA-DRA (major histocompatibility complex, class II, DR alpha)
- CCL18 (C-C motif chemokine ligand 18)
- NME3 (NME/NM23 nucleoside diphosphate kinase 3)
- SLC16A6 (solute carrier family 16 member 6)
- MRPS27 (mitochondrial ribosomal protein S27)
- STAT5A (signal transducer and activator of transcription 5A)
- TNFRSF10A (TNF receptor superfamily member 10a)
- TFAP4 (transcription factor AP-4)
